Organism: Mus musculus
Source: miEAA, GO Annotations indirect mature

microRNAs (2):
- mmu-miR-34b-5p
- mmu-miR-7b-5p

microRNA set: tRNA-specific adenosine-34 deaminase activity (GO:0052717)
